Pseudomyrmex triplarinus: curated Gene Ontology annotations
Source: UniProt-GOA
Evidence codes: EXP inferred from experiment

extracellular region (cellular component, GO:0005576)
- P0DSL9 (U1-pseudomyrmecitoxin-Pt1 subunit SS1): located in, EXP PMID:10758275
- P0DSM1 (U1-pseudomyrmecitoxin-Pt1 subunit SS3): located in, EXP PMID:10758275
- P0DSL7 (U1-pseudomyrmecitoxin-Pt1 subunit LS1): located in, EXP PMID:10758275
- P0DSM0 (U1-pseudomyrmecitoxin-Pt1 subunit SS2): located in, EXP PMID:10758275
- P0DSL8 (U1-pseudomyrmecitoxin-Pt1 subunit LS2): located in, EXP PMID:10758275
